Organism: Homo sapiens
Source: KEA3, PIPs library
Content: binding partners predicted by PIPs

Interacting proteins (10):
VAV1, ICAM2, SYK, YWHAB, RBL1, FYN, ICAM3, LYN, PSEN1, CFL2

Kinase: ROCK1 (Rho associated coiled-coil containing protein kinase 1)
